Organism: Homo sapiens
Source: Enrichr library Rare Diseases GeneRIF Gene Lists
Set type: genes associated with a disease
Resource: https://www.ncbi.nlm.nih.gov/gene/about-generif

Genes (126):
- ELOVL4 (ELOVL fatty acid elongase 4)
- SAG (S-antigen visual arrestin)
- RAB8A (RAB8A, member RAS oncogene family)
- TRNT1 (tRNA nucleotidyl transferase 1)
- TMEM231 (transmembrane protein 231)
- BBS12 (Bardet-Biedl syndrome 12)
- PDE6A (phosphodiesterase 6A)
- LRAT (lecithin retinol acyltransferase)
- TOPORS (TOP1 binding arginine/serine rich protein, E3 ubiquitin ligase)
- EYS (EGF-like photoreceptor maintenance factor)
- CERKL (CERK like autophagy regulator)
- MT-ATP6 (mitochondrially encoded ATP synthase 6)
- FLVCR1 (FLVCR choline and heme transporter 1)
- DHDDS (dehydrodolichyl diphosphate synthase subunit)
- RLBP1 (retinaldehyde binding protein 1)
- CRB1 (crumbs cell polarity complex component 1)
- SNRNP200 (small nuclear ribonucleoprotein U5 subunit 200)
- SLC19A2 (solute carrier family 19 member 2)
- USH2A (usherin)
- PRPF8 (pre-mRNA processing factor 8)
- RPGR (retinitis pigmentosa GTPase regulator)
- BBS9 (Bardet-Biedl syndrome 9)
- PRPH2 (peripherin 2)
- BBS2 (Bardet-Biedl syndrome 2)
- GUCA1A (guanylate cyclase activator 1A)
- PDZD7 (PDZ domain containing 7)
- PRCD (photoreceptor disc component)
- RP1L1 (RP1 like 1)
- PANK2 (pantothenate kinase 2)
- CNGA3 (cyclic nucleotide gated channel subunit alpha 3)
- CC2D2A (coiled-coil and C2 domain containing 2A)
- GJB2 (gap junction protein beta 2)
- CDHR1 (cadherin related family member 1)
- BBS7 (Bardet-Biedl syndrome 7)
- GRK1 (G protein-coupled receptor kinase 1)
- RHO (rhodopsin)
- PCDH15 (protocadherin related 15)
- IFT140 (intraflagellar transport 140)
- ADAM9 (ADAM metallopeptidase domain 9)
- BBS10 (Bardet-Biedl syndrome 10)
- AIPL1 (AIP like 1 HSP90 co-chaperone)
- RIMS1 (regulating synaptic membrane exocytosis 1)
- OPN1LW (opsin 1, long wave sensitive)
- HK1 (hexokinase 1)
- CNGA1 (cyclic nucleotide gated channel subunit alpha 1)
- KCNV2 (potassium voltage-gated channel modifier subfamily V member 2)
- PDE6C (phosphodiesterase 6C)
- CEP290 (centrosomal protein 290)
- WHRN (whirlin)
- RPE65 (retinoid isomerohydrolase RPE65)
- CACNA1F (calcium voltage-gated channel subunit alpha1 F)
- ARL3 (ARF like GTPase 3)
- USH1G (USH1 protein network component sans)
- EIF2AK3 (eukaryotic translation initiation factor 2 alpha kinase 3)
- CNNM4 (cyclin and CBS domain divalent metal cation transport mediator 4)
- RDH5 (retinol dehydrogenase 5)
- SPATA7 (spermatogenesis associated 7)
- TTC8 (tetratricopeptide repeat domain 8)
- RP1 (RP1 axonemal microtubule associated)
- TTPA (alpha tocopherol transfer protein)
- ALMS1 (ALMS1 centrosome and basal body associated protein)
- ABCA4 (ATP binding cassette subfamily A member 4)
- VPS13B (vacuolar protein sorting 13 homolog B)
- MFRP (membrane frizzled-related protein)
- BBS1 (Bardet-Biedl syndrome 1)
- FSCN2 (fascin actin-bundling protein 2, retinal)
- CRX (cone-rod homeobox)
- PDE6B (phosphodiesterase 6B)
- MKKS (MKKS centrosomal shuttling protein)
- RBP3 (retinol binding protein 3)
- PROM1 (prominin 1)
- CEP78 (centrosomal protein 78)
- CA4 (carbonic anhydrase 4)
- SEMA4A (semaphorin 4A)
- MAK (male germ cell associated kinase)
- CDH23 (cadherin related 23)
- FAM161A (FAM161 centrosomal protein A)
- NPHP1 (nephrocystin 1)
- ADGRV1 (adhesion G protein-coupled receptor V1)
- EDN1 (endothelin 1)
- CLRN1 (clarin 1)
- NXNL1 (nucleoredoxin like 1)
- LZTFL1 (leucine zipper transcription factor like 1)
- RP9 (RP9 pre-mRNA splicing factor)
- RGR (retinal G protein coupled receptor)
- USH1C (USH1 protein network component harmonin)
- NRL (neural retina leucine zipper)
- INPP5E (inositol polyphosphate-5-phosphatase E)
- GUCY2D (guanylate cyclase 2D, retinal)
- POC1B (POC1 centriolar protein B)
- GUCA1B (guanylate cyclase activator 1B)
- BEST1 (bestrophin 1)
- TRIM32 (tripartite motif containing 32)
- CNGB1 (cyclic nucleotide gated channel subunit beta 1)
- IQCB1 (IQ motif containing B1)
- IMPDH1 (inosine monophosphate dehydrogenase 1)
- CCDC28B (coiled-coil domain containing 28B)
- RP2 (RP2 activator of ARL3 GTPase)
- LCA5 (lebercilin LCA5)
- BBS5 (Bardet-Biedl syndrome 5)
- KLHL7 (kelch like family member 7)
- PRPF3 (pre-mRNA processing factor 3)
- CHM (CHM Rab escort protein)
- CNGB3 (cyclic nucleotide gated channel subunit beta 3)
- RDH12 (retinol dehydrogenase 12)
- ABHD12 (abhydrolase domain containing 12, lysophospholipase)
- WDR19 (WD repeat domain 19)
- AGBL5 (AGBL carboxypeptidase 5)
- CASP8 (caspase 8)
- TULP1 (TUB like protein 1)
- ATF6 (activating transcription factor 6)
- NPHP4 (nephrocystin 4)
- IFT172 (intraflagellar transport 172)
- RPGRIP1L (RPGRIP1 like)
- BBS4 (Bardet-Biedl syndrome 4)
- RPGRIP1 (RPGR interacting protein 1)
- DNAH5 (dynein axonemal heavy chain 5)
- CYP4V2 (cytochrome P450 family 4 subfamily V member 2)
- PRPF31 (pre-mRNA processing factor 31)
- GNB1 (G protein subunit beta 1)
- CFAP418 (cilia and flagella associated protein 418)
- PCARE (photoreceptor cilium actin regulator)
- MERTK (MER proto-oncogene, tyrosine kinase)
- MYO7A (myosin VIIA)
- ARL6 (ARF like GTPase 6)
- NR2E3 (nuclear receptor subfamily 2 group E member 3)

Gene list: Pigmentary retinopathy
